# Gingival cleft

Organism: Homo sapiens
Source: Human Phenotype Ontology gene annotations

A fissure in the gingiva (gums), i.e., the mucosal tissue that lies over the mandible and maxilla.

Genes with this phenotype in their diseases (3):
- KIF7 (kinesin family member 7): Hydrolethalus (ORPHA:2189, frequent)
- HYLS1 (HYLS1 centriolar and ciliogenesis associated): Hydrolethalus (ORPHA:2189, frequent)
- SMAD4 (SMAD family member 4): Myhre syndrome (ORPHA:2588, occasional)

Identifier: HP:0030690
Parent terms: is a Abnormal gingiva morphology
